Gene list: aleurone layer
Species: Homo sapiens
Database: Harmonizome dataset TISSUES Text-mining Tissue Protein Expression Evidence Scores
Description: A group of cells rich in protein granules and located as the outer layer of the endosperm of many grain seeds. (BRENDA Tissue and Enzyme Source Ontology, BTO_0000057)
Set type: tissue
Association: protein-tissue associations from automated text-mining of biomedical literature
Measurement: association by text-mining

Genes (146):
- GUSB (glucuronidase beta)
- AMY1C (amylase alpha 1C)
- AMY1B (amylase alpha 1B)
- AMY1A (amylase alpha 1A)
- ADH1A (alcohol dehydrogenase 1A (class I), alpha polypeptide)
- MYB (MYB proto-oncogene, transcription factor)
- CHMP1A (charged multivesicular body protein 1A)
- BRWD3 (bromodomain and WD repeat domain containing 3)
- MANBA (mannosidase beta)
- UBAC1 (UBA domain containing 1)
- VPS11 (VPS11 core subunit of CORVET and HOPS complexes)
- SMR3B (submaxillary gland androgen regulated protein 3B)
- AMY2B (amylase alpha 2B)
- GSE1 (Gse1 coiled-coil protein)
- WFDC5 (WAP four-disulfide core domain 5)
- ARHGAP4 (Rho GTPase activating protein 4)
- A2M (alpha-2-macroglobulin)
- WFDC12 (WAP four-disulfide core domain 12)
- RNASEH2A (ribonuclease H2 subunit A)
- ISYNA1 (inositol-3-phosphate synthase 1)
- HSFX1 (heat shock transcription factor family, X-linked 1)
- HSFX2 (heat shock transcription factor family, X-linked 2)
- PIK3C2G (phosphatidylinositol-4-phosphate 3-kinase catalytic subunit type 2 gamma)
- PPA1 (inorganic pyrophosphatase 1)
- SLK (STE20 like kinase)
- MGAM (maltase-glucoamylase)
- CTSB (cathepsin B)
- GPC2 (glypican 2)
- AGPS (alkylglycerone phosphate synthase)
- TXN (thioredoxin)
- TRIM46 (tripartite motif containing 46)
- APLF (aprataxin and PNKP like factor)
- SCP2 (sterol carrier protein 2)
- DGKQ (diacylglycerol kinase theta)
- MRPL58 (mitochondrial ribosomal protein L58)
- SCCPDH (saccharopine dehydrogenase (putative))
- PFDN4 (prefoldin subunit 4)
- PIK3C2B (phosphatidylinositol-4-phosphate 3-kinase catalytic subunit type 2 beta)
- PRDX6 (peroxiredoxin 6)
- CST4 (cystatin S)
- SALL1 (spalt like transcription factor 1)
- OR3A1 (olfactory receptor family 3 subfamily A member 1)
- SULT2B1 (sulfotransferase family 2B member 1)
- ACP3 (acid phosphatase 3)
- WNT2B (Wnt family member 2B)
- OPA3 (outer mitochondrial membrane lipid metabolism regulator OPA3)
- LGMN (legumain)
- ADH4 (alcohol dehydrogenase 4 (class II), pi polypeptide)
- CTSF (cathepsin F)
- BTNL2 (butyrophilin like 2)
- CHPT1 (choline phosphotransferase 1)
- ADH1B (alcohol dehydrogenase 1B (class I), beta polypeptide)
- LINS1 (lines homolog 1)
- EIF5 (eukaryotic translation initiation factor 5)
- PCYT1B (phosphate cytidylyltransferase 1B, choline)
- NAA15 (N-alpha-acetyltransferase 15, NatA auxiliary subunit)
- MSC (musculin)
- ORM2 (orosomucoid 2)
- SUGP1 (SURP and G-patch domain containing 1)
- CTSH (cathepsin H)
- AASS (aminoadipate-semialdehyde synthase)
- CEPT1 (choline/ethanolamine phosphotransferase 1)
- KCNIP4 (potassium voltage-gated channel interacting protein 4)
- LSM4 (LSM4 homolog, U6 small nuclear RNA and mRNA degradation associated)
- GANAB (glucosidase II alpha subunit)
- LAP3 (leucine aminopeptidase 3)
- DGKA (diacylglycerol kinase alpha)
- C1S (complement C1s)
- EMILIN1 (elastin microfibril interfacer 1)
- AMY2A (amylase alpha 2A)
- TP53INP1 (tumor protein p53 inducible nuclear protein 1)
- PSMD4 (proteasome 26S subunit ubiquitin receptor, non-ATPase 4)
- CAPN2 (calpain 2)
- CHKA (choline kinase alpha)
- XCL1 (X-C motif chemokine ligand 1)
- SLN (sarcolipin)
- DNAH8 (dynein axonemal heavy chain 8)
- CTSL (cathepsin L)
- DNASE1 (deoxyribonuclease 1)
- ATAD2 (ATPase family AAA domain containing 2)
- RFC1 (replication factor C subunit 1)
- GAA (alpha glucosidase)
- CAT (catalase)
- PIK3C3 (phosphatidylinositol 3-kinase catalytic subunit type 3)
- MEOX2 (mesenchyme homeobox 2)
- GANC (glucosidase alpha, neutral C)
- TFDP3 (transcription factor Dp family member 3)
- MAT2A (methionine adenosyltransferase 2A)
- SERPINA4 (serpin family A member 4)
- ATP6V0A1 (ATPase H+ transporting V0 subunit a1)
- BHMT (betaine--homocysteine S-methyltransferase)
- TUB (TUB bipartite transcription factor)
- OLR1 (oxidized low density lipoprotein receptor 1)
- PRP4K (pre-mRNA processing factor kinase PRP4K)
- TLK1 (tousled like kinase 1)
- PCYT1A (phosphate cytidylyltransferase 1A, choline)
- STK4 (serine/threonine kinase 4)
- MAT1A (methionine adenosyltransferase 1A)
- GGH (gamma-glutamyl hydrolase)
- MAP4K5 (mitogen-activated protein kinase kinase kinase kinase 5)
- PRKD3 (protein kinase D3)
- CALM3 (calmodulin 3)
- CALM2 (calmodulin 2)
- CALM1 (calmodulin 1)
- PLK4 (polo like kinase 4)
- PIK3CB (phosphatidylinositol-4,5-bisphosphate 3-kinase catalytic subunit beta)
- GPC1 (glypican 1)
- UGP2 (UDP-glucose pyrophosphorylase 2)
- LPAR2 (lysophosphatidic acid receptor 2)
- WNT10A (Wnt family member 10A)
- GSTM1 (glutathione S-transferase mu 1)
- CALR (calreticulin)
- RFC2 (replication factor C subunit 2)
- CTSC (cathepsin C)
- RIPK4 (receptor interacting serine/threonine kinase 4)
- GSTP1 (glutathione S-transferase pi 1)
- RAB3D (RAB3D, member RAS oncogene family)
- AP1M2 (adaptor related protein complex 1 subunit mu 2)
- EFNA5 (ephrin A5)
- NMT1 (N-myristoyltransferase 1)
- PTGDR (prostaglandin D2 receptor)
- AP2M1 (adaptor related protein complex 2 subunit mu 1)
- MARK2 (microtubule affinity regulating kinase 2)
- C1R (complement C1r)
- TBK1 (TANK binding kinase 1)
- SRI (sorcin)
- PIK3CG (phosphatidylinositol-4,5-bisphosphate 3-kinase catalytic subunit gamma)
- UBE2H (ubiquitin conjugating enzyme E2 H)
- GLO1 (glyoxalase I)
- DYRK1A (dual specificity tyrosine phosphorylation regulated kinase 1A)
- MED25 (mediator complex subunit 25)
- CDIPT (CDP-diacylglycerol--inositol 3-phosphatidyltransferase)
- ACLY (ATP citrate lyase)
- PCK2 (phosphoenolpyruvate carboxykinase 2, mitochondrial)
- AMBP (alpha-1-microglobulin/bikunin precursor)
- PCK1 (phosphoenolpyruvate carboxykinase 1)
- PYGB (glycogen phosphorylase B)
- PYGL (glycogen phosphorylase L)
- OGT (O-linked N-acetylglucosamine (GlcNAc) transferase)
- ASPSCR1 (ASPSCR1 tether for SLC2A4, UBX domain containing)
- PYGM (glycogen phosphorylase, muscle associated)
- GLA (galactosidase alpha)
- GSTA3 (glutathione S-transferase alpha 3)
- GSTA4 (glutathione S-transferase alpha 4)
- GSTA2 (glutathione S-transferase alpha 2)
- GPC3 (glypican 3)
